PMC11037416__F2
Homo sapiens, Harmonizome dataset PFOCR Pathway Figure Associations 2024

Non‐apoptotic regulated cell death mediates reprogramming of the tumour immune microenvironment by macrophages (Pathway Figure Optical Character Recognition, )

Study: PMC11037416
Link: https://pfocr.wikipathways.org/figures/PMC11037416__F2.html
Set type: pathway
Association: protein-pathway associations extracted from figures in published literature
Measurement: association by literature curation

Genes (10):
- NEK7 (NIMA related kinase 7)
- TRAF2 (TNF receptor associated factor 2)
- RIPK2 (receptor interacting serine/threonine kinase 2)
- FADD (Fas associated via death domain)
- MLKL (mixed lineage kinase domain like pseudokinase)
- TLR4 (toll like receptor 4)
- RIPK3 (receptor interacting serine/threonine kinase 3)
- RIPK1 (receptor interacting serine/threonine kinase 1)
- TRADD (TNFRSF1A associated via death domain)
- GSDMD (gasdermin D)
